Gene list: testicular cancer cell line
Species: Homo sapiens
Database: Harmonizome dataset TISSUES Text-mining Tissue Protein Expression Evidence Scores
Set type: tissue
Association: protein-tissue associations from automated text-mining of biomedical literature
Measurement: association by text-mining

Genes (755):
RARS1, GATA4, MEOX1, JUN, ASCL1, NEUROD2, MEF2C, HOXA1, NANOG, FUT4, HOXB1, NIF3L1, CYP26A1, FGF4, ZFP42, PAGR1, FOS, BMP4, FAM177A1, CRABP1, NKX2-5, WNT3A, MYOD1, DAB2, HOXA5,
WNT1, JDP2, RARG, PAX3, PINX1, NDN, AFP, SOX2, VCL, NEUROG1, NES, HOXD4, NEUROD1, ETV4, GLI2, RARB, POU3F2, MORN1, RARA, MNX1, PHC1, RBP2, STAR, PLG, RXRA,
CLDN6, CDK12, FN1, HNF4A, HOXB2, NR6A1, BDP1, PRDM12, GDF3, CDH1, NID1, ZNF536, LRP2, H1-0, TAF1A, REST, ZFP57, TP53, GPAA1, UTF1, ZFHX3, MEF2A, TAF1C, SMARCA4, ODF2,
DVL3, RNF4, CREB1, SNW1, MYH6, MAP2, PEBP4, MYOG, YY1, FOXC1, ACTL6A, SP1, AJUBA, ZNF451, SOX6, CFAP20, RGS8, KRT18, OSBPL7, NCOA3, CREBBP, NRIP1, ASB5, GATA6, CBX5,
CRABP2, WNT5B, LGALS4, ACTG1, DYRK4, EP300, NR2F1, NEUROG2, CELF2, ULK3, ACTB, LAMA1, CDK13, RNF10, MYEF2, CTDSP1, DNMT3B, GJA1, AXIN1, TAF10, TCF3, RETSAT, QRSL1, USP44, LYRM1,
SHH, LGALS7, PREPL, CDH2, EVX2, FOXQ1, BICC1, CMTM3, TH, CAVIN3, WNT3, CCNL2, HDAC9, MTF2, HNF1B, PSEN1, JUND, ST3GAL6, RHOXF1, MAZ, EYA2, BMP2, H3-7, GTF2B, H3-3B,
H3-3A, GBX2, ELF3, ADAM23, FABP3, PCGF1, PAX6, GFAP, HRAS, DIXDC1, CBX3, EPB41L4A, OTX2, SAP18, IGF2BP1, POU3F3, FRS3, ETS1, NR2F6, HDAC3, SSBP3, G3BP1, HHLA1, GLB1, PLAT,
ASXL1, TJP3, STRA8, B4GALT6, COPS2, CTNNA2, GRIK1, REL, SEPTIN10, ST6GALNAC3, BCO2, WNT9B, THBD, MSN, OSBPL3, ST8SIA4, ACVR2B, CDC42, CDX1, NR2F2, CTNNB1, ULK2, FRMD7, ID1, SERPINH1,
ZHX1, GTF2F1, SRC, BAP1, DUOXA1, KDM6B, DNMT1, BOP1, ACTN1, JADE1, ELAVL4, TBP, DES, MSX1, SRSF4, DVL1, ADNP, WNT6, NOSTRIN, CDK9, JUP, CYFIP1, MYF5, GTF2I, CCT3,
ATCAY, PHF8, UACA, MECOM, MAPK4, SRF, PRMT5, NGF, ETS2, PLEKHM3, PBX1, FGF1, KLF10, E2F5, FOXA2, HOXB5, TBX5, SEPTIN5, CCT6A, LYPD1, HOXA4, SYNJ2, ZNF91, ADAM28, CTSA,
ACHE, ELAVL2, HOXB13, TTR, TNNT2, LMNA, DVL2, FOXM1, MAP3K7, ZNF202, LRRC4, DDIT3, CASP3, U2AF1, TAB1, HOXA3, TJP2, SMAD4, EPHB1, SPTLC3, MAP3K12, MXD1, FOXA1, ALPP, GSTM2,
E4F1, CHKA, SOX17, MMP10, FOLR1, PXT1, TAGLN, ELP3, LAMP1, PDLIM4, GRIN1, PEBP1, SOX15, HLA-B, ACTC1, SHROOM3, TUBA1A, NOG, HES5, PODXL, YAP1, SALL2, ZNF699, ATP8A1, FUBP1,
MEF2D, ALPG, ALPL, KDM3A, FST, SIX1, SOX11, RBBP6, ZBTB14, MLLT3, CYP26C1, CCT5, SUZ12, TAL2, NR2C1, CEND1, LAMP2, KLF13, PRPF19, LRP5, BMPR1A, CER1, B4GALNT1, MDM2, EMB,
YWHAE, APBB1, CDK2, AFDN, TACC1, ELP2, MYLK2, MYO6, SH3RF1, COL4A1, RHOA, HSPA14, SEC61A1, FGF8, ALDH1A2, EMP3, CCND2, ADAR, CCNK, GTF2IRD1, KRT8, CADM3, NOTCH1, NR1D2, RBMY1A1,
MEIS1, SMN2, RBP1, SYP, DOT1L, GRIA2, AFF1, MC1R, MAPT, BSX, PBX3, WAC, RDH10, RXRB, SOX1, LIN9, SMAD6, DIAPH2, ZKSCAN7, PIGT, ST18, DENR, EWSR1, TCOF1, CLDN7,
DKK3, WNT10A, JUNB, OSTM1, FGFR2, SNRNP200, MYC, DNMT3A, EMP1, TGFB1, SP3, TNNI3, FKBP7, FKBP9, TLE3, NEFH, TJP1, IRF2, PCSK9, FOXC2, TP53BP2, TEAD4, EPHA6, MFAP5, LAMB1,
GALNT1, DAAM1, DNM3, ACVR2A, FKBP6, SETX, SMARCA2, CUX2, GNAI2, MBOAT2, ID2, CLTB, PAX7, CDK5, GAP43, MDK, FURIN, PCSK6, SPAG9, CDKN1A, MAGED1, UBE2L3, UBE2B, FKBP3, MSX2,
DTNB, KDM5A, LMAN1, RBPJ, MMP24, NR5A2, RTN1, WNT7A, MYRF, CHAT, ZNF85, HLA-G, CCT4, NR3C1, ANXA5, E2F6, ANXA11, SOX13, RDX, NPM1, GAS2, CDC34, TRIM28, NELL2, NSG2,
PAX4, LEF1, PBX2, BNIP2, ANOS1, TRIM24, BRD2, PGM2, RHAG, CCND3, GDAP1, FNDC5, RANBP1, WNT11, SRSF3, SEPTIN3, CAVIN2, TOB1, WNT8A, EFNB1, RPS2, BMPER, TFAP2B, NR5A1, CIB1,
TAGLN2, PTPRA, KDM5C, DDX19B, TIAL1, E2F4, SEBOX, TAF1L, ZNF423, NPPA, SMARCC1, PKM, MIR145, TTK, CDK4, CDK6, PRSS50, MECP2, SPTLC2, LRP6, RXRG, FOSB, TCF4, HSP90AA1, SLC22A4,
FZD1, FKBP10, PCGF2, HOXB9, B2M, EPHB2, HDAC4, DPP6, TENT4A, ENPP2, NEUROG3, TBPL1, HSPA9, HOXB3, SRY, CCL4, SOX3, NEFM, TACR1, HOXB6, DBI, PIWIL2, GLI3, NR0B1, CASP8,
FABP5, POLR2A, DKKL1, MTSS1, TAF1, HSD3B1, LMNB1, FOXH1, SDC3, PDCD4, OSBP, MUC7, STRA6, GATA5, MAPK7, DROSHA, DGCR8, GFRA1, SYVN1, PIWIL1, GADD45G, CD59, BUB1, SOX9, INSL3,
PBK, TSPO, CDC20, CDC25B, STAT5B, EOMES, PHGDH, C5AR1, S100A4, IGFBP5, PRL, DNTT, BSG, TLR6, VCP, GPC6, NDUFB11, HSPA5, CR1, HDC, MARCKS, GDNF, INHA, TPI1, BCL2,
GPC5, ELANE, BAX, FCGR1A, TPM3, CDKN1C, HAND1, ENO1, GADD45A, PTGDS, BIRC3, DSP, RERE, LAMC1, CASP9, TAP1, MIXL1, NXN, FOSL2, FUCA1, PIAS2, NECTIN1, GPC4, ISL1, FZD8,
FKBP2, MXD4, TRNAU1AP, WNT8B, MARCKSL1, SIAH2, GLRA1, SCRT1, B4GALT1, DIABLO, KHSRP, SORBS1, FZD10, CTNND2, SMN1, HOXC8, KAT2B, MXI1, OCLN, LPCAT3, P2RX2, INA, STIP1, MAP4K4, DNASE1,
ATF1, GAD1, ID3, HDAC1, HNMT, NFIB, MACF1, EPHA2, CTNNA1, MYH10, RELA, MAX, PPARD, UBTF, APRT, PALS1, CTBP2, SCGB1D1, AIFM1, NFIA, FBP1, ARNT2, MAPK10, DUOX1, OXTR,
RCOR1, TICAM2, PXN, IL6ST, THRA, CHRNA4, PPIA, TUBB, RND3, CENPB, RNF112, SMAD2, SGCE, NUP214, GANC, VEZF1, PPARA, MMP11, LDLR, TDG, CNBP, THRB, LGALS3, CKAP2, GRIA4,
ESCO2, NFIC, SIRT7, MAPK3, FZD2, IHH, NFIX, JAM3, HIF3A, SIAH1, HES6, ASCL2, CRYZ, GAS1, CDH6, TRPM3, STX3, ESR2, BMPR2, SET, TF, SORL1, SIX5, MED1, ARID1A,
THBS4, TLE1, CUL3, EFNA2, MYBL2, PRC1, MYL3, PEG3, BRD4, LALBA, ERVW-1, H4C15, H4C4, H4C12, H4C9, H4C1, H4C2, H4C8, H4C3, H4C5, H4C6, H4C11, H4C14, SDHAF2, MED28,
H4C16, H4C13, PTCH1, ADGRE5, EPO, SP100, XIAP, GAD2, GUCY2C, TMSB10, PLS1, MIP, CYP26B1, NPR1, CDKN1B, SNORA29, GCNT1, GSTA3, CDON, GSTA4, GRB7, GSTA2, TMEM132D, RAE1, NUP98,
BCKDHB, HNRNPU, TSC22D3, GSTA1, NEXN
